Organism: Homo sapiens
Source: Human Protein Atlas

Genes (501):
ABCC6, ABCD1, ACOT11, ACTA1, ACTB, ACY1, ADA2, ADAM10, ADAM9, ADAMTSL4, ADISSP, AGAP3, AHNAK, AIFM3, AKAP10, AKIRIN2, AKT1S1, ALAD, ALDH1A1, ALDOA, ANKRD22, ANKRD50, ANO10, ANPEP, ANXA5,
AOAH, AP1B1, AP1S2, APLP2, APOC4, APOL4, ARK2N, ARPC2, ARPC3, ARPC4, ARPC4-TTLL3, ARPC5, ARPIN-AP3S2, ASAP1, ATG13, ATP6V0A1, ATP6V0D1, ATP6V1A, ATP6V1B2, BAIAP2, BAZ2A, BCKDHA, BPI, BRCA1, BST1,
BTF3L4, C19orf38, C1GALT1C1, C9orf153, CACNA2D4, CACNB4, CARD16, CAST, CC2D2A, CCDC149, CCNY, CCSAP, CD14, CD209, CD302, CD36, CD44, CD53, CD68, CD86, CD93, CDC42EP1, CDH9, CDHR4, CEP170,
CFP, CHMP1B, CLCN1, CLEC1A, CLEC4A, CLEC4D, CLEC5A, CLEC6A, CLEC7A, CLEC9A, CLIC1, CLK3, CLMN, CLTCL1, CNPY3, COPS3, COQ2, COQ8B, CORO1C, COXFA4L3, CPSF2, CREB1, CREG1, CSF2RA, CSRP1,
CSTA, CTNNA1, CTNND1, CTSD, CTSK, CTSS, CYBRD1, CYFIP1, CYP1B1, CYP27A1, CYRIB, CYTH2, CYTH4, DAZAP2, DDO, DDX3X, DDX41, DECR1, DENND1A, DENND5A, DESI1, DGKG, DGKZ, DHRSX, DHX34,
DISC1, DMXL2, DNAAF19, DNAJB12, DNAJB5, DOCK8, DPYD, DTX2, DYNC1LI1, DYNLT1, DYNLT4, EGR1, EIF1AD, ELANE, ELL, ELOVL3, ENC1, ENSG00000250644, ENSG00000255730, ENSG00000259132, ENSG00000265118, ENSG00000269711, ENSG00000279073, ENSG00000285283, ENSG00000289653,
ENSG00000289694, EPHB4, ETF1, ETS2, ETV6, F13A1, FAM114A1, FAM120A, FAM131A, FAM151B, FAM3D, FAR1, FCGR1A, FCGRT, FCN1, FCN2, FFAR4, FGD6, FKBP1C, FSCN1, FTH1, FUCA2, FURIN, FXYD6, GAA,
GABARAP, GASK1B, GBA1, GDI2, GGA3, GHITM, GIMAP8, GLB1, GLB1L, GLIPR1, GLMP, GLT1D1, GMPR, GMPR2, GNG5, GOLM1, GON7, GPR141, GPR162, GPR35, GPR84, GRB2, GRIPAP1, GRN, H2AC19,
HADHA, HADHB, HAUS4, HAVCR2, HDX, HEBP1, HEBP2, HESX1, HIPK3, HLA-C, HMGCR, HOMER3, HPSE, ICAM1, IFNGR1, IFT20, IGF2R, IGHV4-39, IGSF6, IL10RB, IL17RC, IL1RN, IL27, INIP, IQGAP1,
IRF5, ITGB2, ITPRIP, ITPRIPL2, KATNIP, KCNAB2, KCNE3, KIAA0513, KIAA2013, KIF9, KLF4, KLHL8, KXD1, LACTB, LAMB2, LAPTM5, LASP1, LCP1, LDLRAD3, LGALS3, LILRA6, LILRB3, LRAT, LSP1, LTA4H,
LTBR, LYZ, MAGIX, MCEMP1, MEFV, METTL22, MFSD1, MGAT1, MICAL2, MITF, MLKL, MON1B, MPO, MPZL1, MPZL2, MSN, MTF1, MTG2, MTMR10, MTX1, MVP, MYD88, MYO7A, NAIP, NAPRT,
NARS1, NBPF14, NBPF19, NCEH1, NCSTN, NDST1, NDUFB1, NDUFB6, NEK9, NEXN, NFAM1, NFIC, NFYC, NHLRC1, NHSL2, NINJ2, NOL3, NPEPL1, NPEPPS, NPTN, NR2C2, NRG1, NUMB, NUP214, NUP58,
OCEL1, OGFRL1, OLFM1, OLR1, OPLAH, OSBPL11, P2RY13, PANK2, PBLD, PGA4, PGAM1, PGAM4, PGK1, PHAF1, PIK3CD, PIK3R5, PIM3, PISD, PLA2G7, PLAU, PLB1, PLBD1, PLCB2, PLD2, PLEKHB2,
PLIN3, PLOD1, PLSCR1, PLXDC2, POLR2A, POTEG, PPP1R3G, PPP2CA, PPT1, PRAM1, PRCP, PRDX3, PRKACA, PRLR, PSAP, PSEN1, PSENEN, PSMB1, PSMB10, PSMB3, PSMD13, PTPRJ, PVR, QKI, QSOX1,
RAB11A, RAB1A, RASSF2, RBM47, RBP7, RGL1, RHBDL2, RHOA, RILPL2, RIN2, RNASEK-C17orf49, RNF130, RNF135, RNF175, RNH1, RPN1, RSPH3, RXFP2, S100A12, S100A4, S100A6, S100A8, S100A9, S1PR3, SAP130,
SAP25, SBF2, SCARF1, SDHB, SDHD, SECTM1, SELENOT, SEMA4A, SERAC1, SERPINB1, SERTAD3, SETD3, SETDB1, SGMS2, SHKBP1, SIAE, SIGLEC14, SIGLEC15, SIGLEC5, SIGLEC9, SIRPB2, SLBP, SLC12A9, SLC15A3, SLC19A1,
SLC36A4, SLC39A1, SLC39A9, SLC46A1, SLC46A2, SLC71A2, SLC8A1, SMARCD3, SMOX, SOAT1, SPG21, SPOCK1, SPOPL, SPTSSA, SQOR, SRA1, SRGAP2C, ST6GALNAC3, STAC3, STARD8, STAT6, STK3, STK35, STK38L, SULT1A1,
SULT1A4, TAGLN2, TBC1D2, TDRD9, THBD, THBS3, THEMIS2, THOC5, TKT, TLR2, TLR4, TLR5, TLR6, TLR8, TM9SF2, TMBIM4, TMBIM6, TMED7, TMEM150B, TMEM167A, TMEM185B, TMEM33, TMPPE, TMSB4X, TMTC2,
TNFAIP2, TNFRSF1A, TNFSF13B, TOM1, TP53I11, TPD52L2, TRAPPC5, TREML4, TRIM25, TRIM34, TRIM6, TRIM7, TRPM4, TRPS1, TRPV4, TSPAN4, TSPO, TST, TTLL4, TUBB4B, TWF2, TXNDC16, TXNDC17, TXNL1, TYROBP,
UBC, UBE2D1, UBE2W, UBR4, UBXN11, USF1, USP3, USP4, VAMP3, VCAN, VCL, VIL1, VNN1, WDFY3, WDR45B, WDR47, WNK1, XYLB, YEATS2, YIPF1, ZFP36, ZNF106, ZNF438, ZNF467, ZNG1A,
ZNG1C

Gene class: Blood expression cluster 38: Monocytes & Neutrophils - Degranulation
